GO term: negative regulation of endodermal cell fate specification
Species: Homo sapiens
Database: Gene Ontology annotations
Description: Any process that restricts, stops or prevents a cell from specifying into an endoderm cell.
Identifier: GO:0042664
Synonyms: down regulation of endodermal cell fate specification; down-regulation of endodermal cell fate specification; downregulation of endodermal cell fate specification; negative regulation of endoderm cell fate specification; suppression of endoderm cell fate; suppression of endodermal cell fate
Parent terms: is a negative regulation of cell fate specification; is a regulation of endodermal cell fate specification; is a negative regulation of endodermal cell differentiation
Regulates: negatively regulates endodermal cell fate specification
Aspect: biological process
Evidence codes: IEA electronic annotation; ISS sequence or structural similarity

Genes annotated directly (1):
- MESP1 (mesoderm posterior bHLH transcription factor 1): involved in, ISS; IEA
